Organism: Homo sapiens
Source: Enrichr library lncHUB lncRNA Co-Expression
Set type: genes whose expression correlates most with the named gene across public RNA-seq samples
Resource: https://amp.pharm.mssm.edu/lnchub/

Genes (100):
- ALPL (alkaline phosphatase, biomineralization associated)
- ANHX (anomalous homeobox)
- ATP11C (ATPase phospholipid transporting 11C (ATP11C blood group))
- BAZ1B (bromodomain adjacent to zinc finger domain 1B)
- BEND3 (BEN domain containing 3)
- BRD4 (bromodomain containing 4)
- C13orf42 (chromosome 13 open reading frame 42)
- C19orf44 (chromosome 19 open reading frame 44)
- CASTOR2 (cytosolic arginine sensor for mTORC1 subunit 2)
- CHERP (calcium homeostasis endoplasmic reticulum protein)
- CPEB1 (cytoplasmic polyadenylation element binding protein 1)
- DAZL (deleted in azoospermia like)
- DCAF15 (DDB1 and CUL4 associated factor 15)
- DCAF4L1 (DDB1 and CUL4 associated factor 4 like 1)
- DCAF4L2 (DDB1 and CUL4 associated factor 4 like 2)
- DDX4 (DEAD-box helicase 4)
- DDX43 (DEAD-box helicase 43)
- DMRT1 (doublesex and mab-3 related transcription factor 1)
- ELAVL2 (ELAV like RNA binding protein 2)
- ELOVL6 (ELOVL fatty acid elongase 6)
- EPHB4 (EPH receptor B4)
- ERVW-1 (endogenous retrovirus group W member 1, envelope)
- FAM124B (family with sequence similarity 124 member B)
- FAM222B (family with sequence similarity 222 member B)
- FBN3 (fibrillin 3)
- G2E3 (G2/M-phase specific E3 ubiquitin protein ligase)
- GIP (gastric inhibitory polypeptide)
- GPHA2 (glycoprotein hormone subunit alpha 2)
- HCN4 (hyperpolarization activated cyclic nucleotide gated potassium channel 4)
- HDGFL1 (HDGF like 1)
- HERC5 (HECT and RLD domain containing E3 ubiquitin protein ligase 5)
- HYAL4 (hyaluronidase 4)
- IGSF5 (immunoglobulin superfamily member 5)
- IL12B (interleukin 12B)
- IQCF1 (IQ motif containing F1)
- IQCF5 (IQ motif containing F5)
- L1TD1 (LINE1 type transposase domain containing 1)
- LUZP4 (leucine zipper protein 4)
- MAP1S (microtubule associated protein 1S)
- MED26 (mediator complex subunit 26)
- MKRN1 (makorin ring finger protein 1)
- MLNR (motilin receptor)
- MMP25 (matrix metallopeptidase 25)
- MSH2 (mutS homolog 2)
- MYBL2 (MYB proto-oncogene like 2)
- NANOS3 (nanos C2HC-type zinc finger 3)
- NLRP9 (NLR family pyrin domain containing 9)
- NR6A1 (nuclear receptor subfamily 6 group A member 1)
- OSBPL3 (oxysterol binding protein like 3)
- OTUD6A (OTU deubiquitinase 6A)
- PHTF2 (putative homeodomain transcription factor 2)
- PIWIL1 (piwi like RNA-mediated gene silencing 1)
- PIWIL2 (piwi like RNA-mediated gene silencing 2)
- POU5F1 (POU class 5 homeobox 1)
- PRR23A (proline rich 23A)
- PTPN12 (protein tyrosine phosphatase non-receptor type 12)
- RBM46 (RNA binding motif protein 46)
- RBMXL3 (RBMX like 3)
- RCC2 (regulator of chromosome condensation 2)
- RESF1 (retroelement silencing factor 1)
- RFWD3 (ring finger and WD repeat domain 3)
- RNF17 (ring finger protein 17)
- SALL4 (spalt like transcription factor 4)
- SIN3B (SIN3 transcription regulator family member B)
- SINHCAF (SIN3-HDAC complex associated factor)
- SLC66A3 (solute carrier family 66 member 3)
- SOCS4 (suppressor of cytokine signaling 4)
- SPATA22 (spermatogenesis associated 22)
- SPECC1L (sperm antigen with calponin homology and coiled-coil domains 1 like)
- SPEN (spen family transcriptional repressor)
- SPMIP9 (sperm microtubule inner protein 9)
- TBPL2 (TATA-box binding protein like 2)
- TCL1A (TCL1 family AKT coactivator A)
- TCL1B (TCL1 family AKT coactivator B)
- TGIF2LY (TGFB induced factor homeobox 2 like Y-linked)
- TPTE (transmembrane phosphatase with tensin homology)
- TPTE2 (transmembrane phosphoinositide 3-phosphatase and tensin homolog 2)
- UBAP2 (ubiquitin associated protein 2)
- USP6 (ubiquitin specific peptidase 6)
- VRTN (vertebrae development associated)
- WDHD1 (WD repeat and HMG-box DNA binding protein 1)
- ZAN (zonadhesin)
- ZBTB39 (zinc finger and BTB domain containing 39)
- ZNF273 (zinc finger protein 273)
- ZNF318 (zinc finger protein 318)
- ZNF414 (zinc finger protein 414)
- ZNF490 (zinc finger protein 490)
- ZNF492 (zinc finger protein 492)
- ZNF534 (zinc finger protein 534)
- ZNF578 (zinc finger protein 578)
- ZNF676 (zinc finger protein 676)
- ZNF705B (zinc finger protein 705B)
- ZNF705D (zinc finger protein 705D)
- ZNF705EP (zinc finger protein 705E, pseudogene)
- ZNF716 (zinc finger protein 716)
- ZNF728 (zinc finger protein 728)
- ZNF729 (zinc finger protein 729)
- ZNF98 (zinc finger protein 98)
- ZNF99 (zinc finger protein 99)
- ZSWIM4 (zinc finger SWIM-type containing 4)

Set: LINC01925
